# podocyte cell migration

Organism: Homo sapiens
Source: Gene Ontology annotations
Aspect: biological process
Evidence codes: IDA direct assay; IEA electronic annotation; IMP mutant phenotype; ISS sequence or structural similarity

The orderly movement of a podocyte from one site to another, often during the development of a multicellular organism or multicellular structure. A podocyte is a specialized kidney epithelial cell.

Genes annotated directly (6):
- DAAM2 (dishevelled associated activator of morphogenesis 2): involved in, IDA PMID:33232676
- KANK1 (KN motif and ankyrin repeat domains 1): involved in, IMP PMID:25961457; IEA
- KANK2 (KN motif and ankyrin repeat domains 2): involved in, IMP PMID:25961457; IEA
- ANLN (anillin, actin binding protein): involved in, IMP PMID:24676636
- TESK1 (testis associated actin remodelling kinase 1): involved in, ISS; IEA
- ROCK1 (Rho associated coiled-coil containing protein kinase 1): involved in, ISS; IEA

Identifier: GO:0090521
Synonyms: glomerular visceral epithelial cell migration
Parent terms: is a epithelial cell migration
